Organism: Candida parapsilosis CDC317
Source: Gene Ontology annotations
Aspect: biological process
Evidence codes: IEA electronic annotation

Genes annotated directly: acts upstream of or within, IEA (12):
- KGD1 (alpha-ketoglutarate dehydrogenase)
- CPAR2_210360 (succinate dehydrogenase cytochrome b subunit SDH3)
- IDH2 (isocitrate dehydrogenase (NAD(+)))
- SDH12 (Sdh12p)
- FUM12 (Fum12p)
- KGD2 (alpha-ketoglutarate dehydrogenase)
- LSC2 (succinate--CoA ligase (GDP-forming) subunit beta)
- LEU4 (2-isopropylmalate synthase)
- SDH1 (succinate dehydrogenase flavoprotein subunit)
- IDH1 (isocitrate dehydrogenase (NAD(+)))
- CIT1 (citrate (Si)-synthase)
- MDH1 (malate dehydrogenase)

GO term: tricarboxylic acid cycle
A nearly universal metabolic pathway in which the acetyl group of acetyl coenzyme A is effectively oxidized to two CO2 and four pairs of electrons are transferred to coenzymes. The acetyl group combines with oxaloacetate to form citrate, which undergoes successive transformations to isocitrate, 2-oxoglutarate, succinyl-CoA, succinate, fumarate, malate, and oxaloacetate again, thus completing the cycle. In eukaryotes the tricarboxylic acid is confined to the mitochondria. See also glyoxylate cycle.
Identifier: GO:0006099
Synonyms: citric acid cycle; Krebs cycle; oxidative TCA cycle; TCA cycle
Parent terms: is a primary metabolic process; part of aerobic respiration
